Organism: Mus musculus
Source: RegNetwork

Targets (5):
- Alx4 (aristaless-like homeobox 4)
- Dlx1 (distal-less homeobox 1)
- Dlx5 (distal-less homeobox 5)
- Meis1 (Meis homeobox 1)
- Otx2 (orthodenticle homeobox 2)

Regulator: Hoxb13 (homeobox B13)
